Compound: PD180080
Species: Homo sapiens
Database: Probes & Drugs

Targets (17):
- GAA (alpha glucosidase): biochemical pActivity 4.45
- HPGD (15-hydroxyprostaglandin dehydrogenase): biochemical pActivity 4.45
- HSF1 (heat shock transcription factor 1): cellular pActivity 4.63
- KDM4E (lysine demethylase 4E): biochemical pActivity 4.4
- L3MBTL1 (L3MBTL histone methyl-lysine binding protein 1): biochemical pActivity 4.55
- LMNA (lamin A/C): biochemical pActivity 4.9
- MAPT (microtubule associated protein tau): biochemical pActivity 4.55
- METAP2 (methionyl aminopeptidase 2): cellular pActivity 5.03
- NPC1 (NPC intracellular cholesterol transporter 1): biochemical pActivity 5.6
- NPSR1 (neuropeptide S receptor 1): biochemical pActivity 4.6
- PHKA2 (phosphorylase kinase regulatory subunit alpha 2): biochemical pActivity 4.7
- PKM (pyruvate kinase M1/2): biochemical pActivity 5.45
- RAB9A (RAB9A, member RAS oncogene family): biochemical pActivity 5.45
- RORC (RAR related orphan receptor C): biochemical pActivity 4.58
- SGSM3 (small G protein signaling modulator 3): biochemical pActivity 6.01
- SMN1 (survival of motor neuron 1, telomeric): biochemical pActivity 4.8
- TP53 (tumor protein p53): biochemical pActivity 4.93
